Disease: paroxysmal nonkinesigenic dyskinesia 3
Species: Homo sapiens
Database: Rat Genome Database disease ontology annotations
Description: A dystonia characterized by epilepsy and attacks of dystonic or choreathetotic movements, which may coexist or occur singly, that has material basis in heterozygous mutation in the KCNMA1 gene on chromosome 10q22.
Identifier: DOID:0070442
Synonyms: generalized epilepsy and paroxysmal dyskinesia; GENERALIZED EPILEPSY-PAROXYSMAL DYSKINESIA SYNDROME; generalized epilepsy with paroxysmal dyskinesia; GEPD; paroxysmal nonkinesigenic dyskinesia 3 with or without generalized epilepsy; PNKD3
Parent terms: is a autosomal dominant disease; is a choreatic disease; is a generalized epilepsy; is a dystonia
Evidence codes: EXP inferred from experiment; IAGP association of genotype and phenotype

Genes annotated directly (1):
- KCNMA1 (potassium calcium-activated channel subfamily M alpha 1): EXP from CTD; IAGP from ClinVar; IAGP from OMIM; 4 more
